# MP_INCREASED_GAMMA_DELTA_T_CELL_NUMBER

Organism: Mus musculus
Source: MSigDB 2026.2.Mm, Mammalian Phenotype Ontology

greater number of immature or mature T cells expressing an gamma-delta T cell receptor complex

Members (30):
Arhgef1, B2m, Bach2, Bcl11a, Camsap3, Ccr9, Cgrrf1, Cog6, Cxcr2, Dph6, Fas, Gmds, Hbs1l, Id3, Ikzf1, Il17a, Il17f, Il17ra, Itk, Lat, Prkab1, Ptcra, Rhoh, Rwdd1, Sik3,
Sit1, Traf3ip3, Ttc7, Xpnpep1, Zdhhc2

Exact source: MP:0008346
